Organism: Danio rerio
Source: Gene Ontology annotations
Aspect: biological process
Evidence codes: IBA biological aspect of ancestor; ISS sequence or structural similarity

Genes annotated directly (4):
- igf2bp2a (insulin like growth factor 2 mRNA binding protein 2a): involved in, IBA
- igf2bp1 (insulin like growth factor 2 mRNA binding protein 1): involved in, ISS; IBA
- igf2bp3 (insulin like growth factor 2 mRNA binding protein 3): involved in, ISS; IBA
- igf2bp2b (insulin like growth factor 2 mRNA binding protein 2b): involved in, IBA

GO term: CRD-mediated mRNA stabilization
An mRNA stabilization process in which one or more RNA-binding proteins associate with a sequence in the open reading frame called the coding region instability determinant (CRD).
Identifier: GO:0070934
Synonyms: coding region determinant-mediated mRNA stabilization
Parent terms: is a mRNA stabilization
